Organism: Danio rerio
Source: ZFIN single-gene phenotypes, by affected structure or process
Aspect: biological process

Genes whose perturbation gives this phenotype (1):
- bace1 (beta-secretase 1): (decreased occurrence) bace1<mde291/mde291>; ue101Tg; ue102Tg ZDB-PUB-130226-1

Phenotype: myelination of anterior lateral line nerve axons
The formation of compact myelin sheaths around the axons of the anterior lateral line nerve.
Identifier: GO:0048914
Parent terms: is a myelination of lateral line nerve axons; part of anterior lateral line nerve glial cell morphogenesis involved in differentiation
